# Ms4a4c

Organism: Mus musculus
Source: miEAA, miRTarBase mature

microRNAs (14):
mmu-miR-181a-5p, mmu-miR-181b-5p, mmu-miR-181c-5p, mmu-miR-181d-5p, mmu-miR-23a-3p, mmu-miR-23b-3p, mmu-miR-329-3p, mmu-miR-362-3p, mmu-miR-466f-3p, mmu-miR-466i-3p, mmu-miR-466m-3p, mmu-miR-466o-3p, mmu-miR-669h-3p, mmu-miR-669k-3p
